Organism: Homo sapiens
Source: Harmonizome dataset Pathway Commons Protein-Protein Interactions
Set type: interacting protein
Association: protein-protein associations from low-throughput or high-throughput protein-protein interaction data
Measurement: association by data aggregation

Genes (2):
- UBC (ubiquitin C)
- UBE2G2 (ubiquitin conjugating enzyme E2 G2)

Gene set: ALG11
ALG11, alpha-1,2-mannosyltransferase. This gene encodes a GDP-Man:Man3GlcNAc2-PP-dolichol-alpha1,2-mannosyltransferase which is localized to the cytosolic side of the endoplasmic reticulum (ER) and catalyzes the transfer of the fourth and fifth mannose residue from GDP-mannose (GDP-Man) to Man3GlcNAc2-PP-dolichol and Man4GlcNAc2-PP-dolichol resulting in the production of Man5GlcNAc2-PP-dolichol. Mutations in this gene are associated with congenital disorder of glycosylation type Ip (CDGIP). This gene overlaps but is distinct from the UTP14, U3 small nucleolar ribonucleoprotein, homolog C (yeast) gene. A pseudogene of the GDP-Man:Man3GlcNAc2-PP-dolichol-alpha1,2-mannosyltransferase has been identified on chromosome 19. [provided by RefSeq, Aug 2010] (NCBI Entrez Gene Database, 440138)
Link: http://www.ncbi.nlm.nih.gov/gene/440138
